X-linked mental retardation Gustavson type
Xenopus laevis, Alliance of Genome Resources disease annotations

A syndromic X-linked intellectual disability that is characterized by intrauterine growth retardation, microcephaly, hypotonia, and severe global developmental delay, usually resulting in death in infancy or early childhood that has material basis in hemizygous mutation in the RBMX gene on chromosome Xq26.

Identifier: DOID:0081123
Synonyms: GUST; Gustavson syndrome; Gustavson type of X-linked syndromic intellectual developmental disorder; intellectual developmental disorder with optic atrophy, deafness, and seizures; intellectual developmental disorder, X-linked syndromic, Gustavson type; Mental retardation with optic atrophy, deafness, and seizures
Parent terms: is a syndromic X-linked intellectual disability; is a visual epilepsy; is a optic atrophy; is a Deafness
Evidence codes: IEA electronic annotation

Associated genes (2):
- rbmx.L (RNA binding motif protein X-linked L homeolog): implicated via orthology, IEA based on RBMX (Hsa)
- rbmx.S (RNA binding motif protein X-linked S homeolog): implicated via orthology, IEA based on RBMX (Hsa)
